PMC6547541-13059 2019 1713 MOESM2 ESM.xlsx-Clo UP-Unnamed 15
Homo sapiens, Enrichr library Rummagene signatures

Study: PMC6547541
Set type: gene sets mined from supplementary tables of open-access papers
Resource: https://rummagene.com/

Labelled up (126):
CACNA1B, CACNB2, CARMIL1, CARMIL2, CELSR3, CLIP3, CREB3, DDOST, DKC1, DLG4, DLL4, DNAJA4, DSCAM, DYNC1I1, EDN2, EEF1A2, EIF2B2, EPOR, FAM117A, FAM184A, FGD2, FRMD3, FRMD5, GALNT5, GAS1,
GAS2L3, GRM4, GRWD1, H3-3A, H3-5, HIVEP3, HLA-DQB1, HLA-DQB2, HSF4, IFI27, IFI27L1, IFI27L2, KCNJ11, KCNN3, KIF1A, KIF5A, KLHL24, LARP1, LHFPL5, LYG2, MAGEL2, MAN1C1, MAP6, MAPK8IP2, MCM5,
MEIS3, MEIS3P1, MEIS3P2, MIS18A, MLXIPL, NIPAL1, NOVA1, NPAS3, NPDC1, NR6A1, NRG3, OSBPL1A, OSGIN1, PADI3, PALB2, PCDHB7, PDCL3, PDXK, PF4, PF4V1, PHF1, PKD1, PNMA8A, PNPLA7, PODXL2,
PPFIA3, PPP1R3E, PRKD1, PSD, RAB26, RAB38, RAP1GAP2, RASSF9, RGS11, RGS9, RHBDL2, RIC3, RIMBP2, RUFY3, SCHIP1, SDHB, SGSM1, SH2D3C, SLC12A5, SLC25A5, SLC7A4, SLC8A2, SNCG, SOBP, SOX4,
SSBP4, STMN3, SV2A, SYT16, TMEM175, TMEM63C, TMOD1, TMPRSS4, TNF, TNK2, TSPAN2, TTC32, TTPA, TXK, UMPS, USP2, VEGFB, VTA1, VWA5B2, VWC2L, XYLT2, ZCCHC12, ZCCHC18, ZFYVE21, ZKSCAN3,
ZKSCAN4
